Organism: Homo sapiens
Source: Gene Ontology annotations
Aspect: biological process
Evidence codes: IBA biological aspect of ancestor; IDA direct assay; IEA electronic annotation; IMP mutant phenotype; ISS sequence or structural similarity; NAS non-traceable author statement; TAS traceable author statement

Genes annotated directly (25):
- ADAM20 (ADAM metallopeptidase domain 20): involved in, TAS PMID:9469942
- ADAM21 (ADAM metallopeptidase domain 21): involved in, TAS PMID:9469942
- AKAP3 (A-kinase anchoring protein 3): involved in, TAS PMID:10319321; TAS PMID:10334916
- AKAP4 (A-kinase anchoring protein 4): involved in, TAS PMID:9822690
- BPY2 (basic charge Y-linked 2): involved in, TAS PMID:9381176
- CCDC136 (coiled-coil domain containing 136): involved in, ISS; IBA
- CD9 (CD9 molecule): involved in, IEA
- CLGN (calmegin): involved in, TAS PMID:9177349
- DAZ2 (deleted in azoospermia 2): involved in, TAS PMID:8896558
- GNPDA1 (glucosamine-6-phosphate deaminase 1): involved in, TAS PMID:9714720
- IGSF8 (immunoglobulin superfamily member 8): involved in, NAS PMID:11504738
- IZUMO1R (IZUMO1 receptor, JUNO): involved in, IDA PMID:30517645
- MST1R (macrophage stimulating 1 receptor): involved in, TAS PMID:9045873
- NPM2 (nucleophosmin/nucleoplasmin 2): involved in, IMP PMID:12714744
- NPR2 (natriuretic peptide receptor 2): involved in, IEA
- OR10J1 (olfactory receptor family 10 subfamily J member 1): involved in, TAS PMID:1370859
- PRND (prion like protein doppel): involved in, IBA; IEA
- SLC22A16 (solute carrier family 22 member 16): involved in, IMP PMID:12089149
- SPA17 (sperm autoantigenic protein 17): involved in, TAS PMID:8688458; IEA
- SPAG1 (sperm associated antigen 1): involved in, TAS PMID:1299558
- SPAM1 (sperm adhesion molecule 1): involved in, IEA
- TEX46 (testis expressed 46): involved in, ISS; IBA
- TUBGCP3 (tubulin gamma complex component 3): involved in, NAS PMID:9138452
- UBXN8 (UBX domain protein 8): involved in, TAS PMID:9027507
- XKRY (XK related, Y-linked (pseudogene)): involved in, TAS PMID:9381176

Genes annotated directly: involved in, ISS; IEA (6):
ACR ADCY3 FETUB HEXB ITPR1 WDR54

Genes annotated directly: involved in, IBA (4):
- CECR2 (CECR2 histone acetyl-lysine reader)
- TRPC3 (transient receptor potential cation channel subfamily C member 3)
- TRPC6 (transient receptor potential cation channel subfamily C member 6)
- TRPC7 (transient receptor potential cation channel subfamily C member 7)

Further genes annotated to more specific terms (66):
RAB3A LYZL4 ZP2 SPPL2C ADAM2 RIMS1 ROPN1B HYAL3 CRISP1 EQTN SPACA5 ALDOA ZP1 TMEM81 SMCP GARIN1B SPACA6 ABHD2 TNP2 TMEM95 TNP1 PCSK4 SOFU1 ADAM32 VDAC2
WEE2 SPACA4 ZPBP2 PRSS55 GLIPR1L1 PRSS37 SPESP1 LY6K ASTL STX2 FER1L5 TEX101 NLRP5 DCST1 FREY1 ZP4 ADAM18 PKDREJ MYH9 PLCZ1 UNC13B LYZL6 DCST2 DKKL1 ZPBP
SPACA3 CDK1 TRIM36 WBP2NL SERPINA5 UBAP2L ZP3 IZUMO1 SYT8 IFTAP SPATA46 PLAT PLCB1 SYT6 FIMP1 ZAN

GO term: single fertilization
The union of male and female gametes to form a zygote.
Identifier: GO:0007338
Parent terms: is a fertilization
Child terms with annotated genes: acrosome reaction (22); penetration of zona pellucida (5); fusion of sperm to egg plasma membrane involved in single fertilization (25); egg activation (11); pronuclear fusion (1); sperm-egg recognition (33); female pronucleus assembly (1); male pronucleus assembly (2)
